Disease: Peptic Esophagitis
Species: Homo sapiens
Database: DisGeNET, all sources
UMLS: C0014869
Class: Disease or Syndrome

Score 0.3 or more (1):
CXCL8

Score 0.1 to 0.3 (13):
- TNF (tumor necrosis factor)
- BMP4 (bone morphogenetic protein 4)
- CLDN4 (claudin 4)
- CLDN3 (claudin 3)
- EGFR (epidermal growth factor receptor)
- IL5 (interleukin 5)
- IL13 (interleukin 13)
- PSMB9 (proteasome 20S subunit beta 9)
- CCL5 (C-C motif chemokine ligand 5)
- TJP1 (tight junction protein 1)
- PTGES (prostaglandin E synthase)
- F11R (F11 receptor)
- CYP2C19 (cytochrome P450 family 2 subfamily C member 19)

Score below 0.1, mostly text-mined (71):
- IL1B (interleukin 1 beta)
- PTGS2 (prostaglandin-endoperoxide synthase 2)
- GSTP1 (glutathione S-transferase pi 1)
- EPAS1 (endothelial PAS domain protein 1)
- GAST (gastrin)
- GSTM1 (glutathione S-transferase mu 1)
- GSTT1 (glutathione S-transferase theta 1)
- IL6 (interleukin 6)
- MT-CO2 (mitochondrially encoded cytochrome c oxidase II)
- IL33 (interleukin 33)
- MTCO2P12 (MT-CO2 pseudogene 12)
- APC (APC regulator of Wnt signaling pathway)
- APOE (apolipoprotein E)
- ATP12A (ATPase H+/K+ transporting non-gastric alpha2 subunit)
- ATP4A (ATPase H+/K+ transporting subunit alpha)
- CDH1 (cadherin 1)
- CDX2 (caudal type homeobox 2)
- CRK (CRK proto-oncogene, adaptor protein)
- CRY1 (cryptochrome circadian regulator 1)
- MAPK14 (mitogen-activated protein kinase 14)
- CTNNB1 (catenin beta 1)
- CYLD (CYLD lysine 63 deubiquitinase)
- DAPK1 (death associated protein kinase 1)
- ECI1 (enoyl-CoA delta isomerase 1)
- EDN1 (endothelin 1)
- ESR1 (estrogen receptor 1)
- GHR (growth hormone receptor)
- GSTM2 (glutathione S-transferase mu 2)
- HMOX1 (heme oxygenase 1)
- HRH2 (histamine receptor H2)
- IGF1 (insulin like growth factor 1)
- IGF2 (insulin like growth factor 2)
- IGFBP3 (insulin like growth factor binding protein 3)
- IL1RN (interleukin 1 receptor antagonist)
- IL2 (interleukin 2)
- CXCR1 (C-X-C motif chemokine receptor 1)
- CXCR2 (C-X-C motif chemokine receptor 2)
- IL10 (interleukin 10)
- IL12B (interleukin 12B)
- KCNH2 (potassium voltage-gated channel subfamily H member 2)
- LEP (leptin)
- LTA (lymphotoxin alpha)
- MLN (motilin)
- MMP3 (matrix metallopeptidase 3)
- MTHFR (methylenetetrahydrofolate reductase)
- MYO9B (myosin IXB)
- PIK3CA (phosphatidylinositol-4,5-bisphosphate 3-kinase catalytic subunit alpha)
- PIK3CB (phosphatidylinositol-4,5-bisphosphate 3-kinase catalytic subunit beta)
- PIK3CD (phosphatidylinositol-4,5-bisphosphate 3-kinase catalytic subunit delta)
- PIK3CG (phosphatidylinositol-4,5-bisphosphate 3-kinase catalytic subunit gamma)
- MAPK1 (mitogen-activated protein kinase 1)
- CCL2 (C-C motif chemokine ligand 2)
- SOD1 (superoxide dismutase 1)
- ZEB1 (zinc finger E-box binding homeobox 1)
- TLR2 (toll like receptor 2)
- VDR (vitamin D receptor)
- VIP (vasoactive intestinal peptide)
- XRCC1 (X-ray repair cross complementing 1)
- AIMP2 (aminoacyl tRNA synthetase complex interacting multifunctional protein 2)
- GRAP2 (GRB2 related adaptor protein 2)
- CLOCK (clock circadian regulator)
- AHSA1 (activator of HSP90 ATPase activity 1)
- DKK1 (dickkopf Wnt signaling pathway inhibitor 1)
- RNF19A (ring finger protein 19A, RBR E3 ubiquitin protein ligase)
- POLDIP2 (DNA polymerase delta interacting protein 2)
- IL36RN (interleukin 36 receptor antagonist)
- HPGDS (hematopoietic prostaglandin D synthase)
- IL19 (interleukin 19)
- IL23A (interleukin 23 subunit alpha)
- MIR29A (microRNA 29a)
- OCLN (occludin)
